MANEA-DT
Homo sapiens, Enrichr library lncHUB lncRNA Co-Expression

Set type: genes whose expression correlates most with the named gene across public RNA-seq samples
Resource: https://amp.pharm.mssm.edu/lnchub/

Genes (100):
- AGO3 (argonaute RISC catalytic component 3)
- ANKAR (ankyrin and armadillo repeat containing)
- ANKRD36 (ankyrin repeat domain 36)
- ANKRD36B (ankyrin repeat domain 36B)
- ARID1B (AT-rich interaction domain 1B)
- ATM (ATM serine/threonine kinase)
- BAZ2B (bromodomain adjacent to zinc finger domain 2B)
- BTAF1 (B-TFIID TATA-box binding protein associated factor 1)
- C11orf65 (chromosome 11 open reading frame 65)
- CARD8 (caspase recruitment domain family member 8)
- CARF (calcium responsive transcription factor)
- CCDC14 (coiled-coil domain containing 14)
- CCDC39 (coiled-coil domain 39 molecular ruler complex subunit)
- CCDC66 (coiled-coil domain containing 66)
- CCDC88A (coiled-coil and HOOK domain protein 88A)
- CCNT2 (cyclin T2)
- CHD9 (chromodomain helicase DNA binding protein 9)
- CLHC1 (clathrin heavy chain linker domain containing 1)
- CNTRL (centriolin)
- DDHD1 (DDHD domain containing 1)
- DDX17 (DEAD-box helicase 17)
- DMTF1 (cyclin D binding myb like transcription factor 1)
- DNHD1 (dynein heavy chain domain 1)
- EBLN2 (endogenous Bornavirus like nucleoprotein 2)
- FAM76B (family with sequence similarity 76 member B)
- GCNT7 (glucosaminyl (N-acetyl) transferase family member 7)
- GPATCH2L (G-patch domain containing 2 like)
- HELZ (helicase with zinc finger)
- HMBOX1 (homeobox containing 1)
- HNRNPH1 (heterogeneous nuclear ribonucleoprotein H1)
- INO80D (INO80 complex subunit D)
- KMT2A (lysine methyltransferase 2A)
- KPNA5 (karyopherin subunit alpha 5)
- LRRC37A (leucine rich repeat containing 37A)
- LRRC37B (leucine rich repeat containing 37B)
- LUC7L3 (LUC7 like 3 pre-mRNA splicing factor)
- MDM4 (MDM4 regulator of p53)
- MPHOSPH9 (M-phase phosphoprotein 9)
- N4BP2L2 (NEDD4 binding protein 2 like 2)
- NKTR (natural killer cell triggering receptor)
- NPIPB6 (nuclear pore complex interacting protein family member B6)
- NPIPB8 (nuclear pore complex interacting protein family member B8)
- NPIPB9 (nuclear pore complex interacting protein family member B9)
- NR2C2 (nuclear receptor subfamily 2 group C member 2)
- OCLM
- OGT (O-linked N-acetylglucosamine (GlcNAc) transferase)
- PAXBP1 (PAX3 and PAX7 binding protein 1)
- PGBD4 (piggyBac transposable element derived 4)
- PHIP (PHIP subunit of CUL4-Ring ligase complex)
- PIKFYVE (phosphoinositide kinase, FYVE-type zinc finger containing)
- PNISR (PNN interacting serine and arginine rich protein)
- RBM33 (RNA binding motif protein 33)
- RC3H1 (ring finger and CCCH-type domains 1)
- RFX7 (regulatory factor X7)
- RGL4 (ral guanine nucleotide dissociation stimulator like 4)
- RICTOR (RPTOR independent companion of MTOR complex 2)
- RNPC3 (RNA binding region (RNP1, RRM) containing 3)
- S100PBP (S100P binding protein)
- SCAI (suppressor of cancer cell invasion)
- SEC31B (SEC31 homolog B, COPII component)
- SENP7 (SUMO specific peptidase 7)
- SHPRH (SNF2 histone linker PHD RING helicase)
- SMG1 (SMG1 nonsense mediated mRNA decay associated PI3K related kinase)
- SMIM8 (small integral membrane protein 8)
- SPDYE1 (speedy/RINGO cell cycle regulator family member E1)
- SPDYE5 (speedy/RINGO cell cycle regulator family member E5)
- SREK1 (splicing regulatory glutamic acid and lysine rich protein 1)
- SRSF11 (serine and arginine rich splicing factor 11)
- TAS2R19 (taste 2 receptor member 19)
- TAS2R20 (taste 2 receptor member 20)
- TAS2R4 (taste 2 receptor member 4)
- TAS2R46 (taste 2 receptor member 46)
- TNRC6B (trinucleotide repeat containing adaptor 6B)
- TRMT13 (tRNA methyltransferase 13)
- TSSK4 (testis specific serine kinase 4)
- TTC14 (tetratricopeptide repeat domain 14)
- TUT4 (terminal uridylyl transferase 4)
- TYW5 (tRNA-yW synthesizing protein 5)
- USP34 (ubiquitin specific peptidase 34)
- VPS13C (vacuolar protein sorting 13 homolog C)
- WDR27 (WD repeat domain 27)
- ZBTB26 (zinc finger and BTB domain containing 26)
- ZFC3H1 (zinc finger C3H1-type containing)
- ZMYM6 (zinc finger MYM-type containing 6)
- ZNF141 (zinc finger protein 141)
- ZNF154 (zinc finger protein 154)
- ZNF169 (zinc finger protein 169)
- ZNF207 (zinc finger protein 207)
- ZNF26 (zinc finger protein 26)
- ZNF292 (zinc finger protein 292)
- ZNF333 (zinc finger protein 333)
- ZNF445 (zinc finger protein 445)
- ZNF493 (zinc finger protein 493)
- ZNF519 (zinc finger protein 519)
- ZNF529 (zinc finger protein 529)
- ZNF546 (zinc finger protein 546)
- ZNF660 (zinc finger protein 660)
- ZNF708 (zinc finger protein 708)
- ZNF81 (zinc finger protein 81)
- ZRANB2 (zinc finger RANBP2-type containing 2)
